MNX1 (motor neuron and pancreas homeobox 1)
Homo sapiens, ChEA3 tissue library, circulatory

Content: genes co-expressed with the factor in samples of this tissue

Co-expressed genes (300):
UGT2B7, FBXO2, S100A2, TERT, KRT8, C1QL4, MANEAL, LRRN4, LSR, RASGEF1C, LARGE2, TP73, CD70, NOTUM, VSTM1, C1QL1, AP1M2, CSPG5, TINAG, KREMEN2, ZBED10P, PDZK1IP1, CATSPERZ, NBEAP3, USP43,
PAX2, ARHGEF16, H2AB3, MT1JP, LRTM2, MAD2L2, NEUROG2, ZIC2, CA10, RARRES2P6, PDZD4, ADGRB1, KCTD14, CAPSL, INSM2, CDC42BPG, PKP3, PRSS22, GJB3, SPINT2, PHF21B, BEGAIN, BRSK2, CLPSL2, SEPTIN14P12,
UCN2, NCOR1P1, ZBED2, GALNT14, RHEBL1, LY6K, NETO1, TMEM52, KIAA0319, KISS1R, CDRT15P10, HOXD11, AC007325.4, KRT32, CITED4, HENMT1, RBM11, PKMYT1, MYBL2, KIF2C, CCNO, OTX1, KHDC1L, SLC48A1, CAMSAP3,
CDT1, FAM241B, CNFN, MAPK8IP2, ENO1, RTN4R, PROC, RIPK4, WFDC2, HMSD, STRA13, RAP1GAP, MATN4, TRAIP, RAB19, E2F1, RECQL4, TRIML1, DDX27, KIRREL2, FAHD2B, IL22RA1, DLX1, FBXL16, HUS1B,
CATSPERQ, HSD17B10, NUDT1, MT1E, CLDN9, RP11-501C14.7, NELFCD, RPS6KA1, CRYBG2, ACTR5, GPRIN1, CTSV, GAD1, RIMS3, PQBP1, MCIDAS, APOBEC3B, RBFA, FAM81A, TRIM7, SYP, CYP4F29P, RP13-726E6.2, LHX1, BAIAP2L1,
KRT16, UBE2S, HOXC13, E2F2, GPRC5D, BCL2L12, ZNF593, PRR5-ARHGAP8, GRIN2C, CHMP1A, IRX2-DT, ASPNAT, GREP1, H2AB2, NCAPH2, FAM43B, GPR3, HNF1B, C19orf33, LBX1, DRC10, CYC1, POU5F1, DBNDD2, TMEM191B,
OVOL2, ITPKA, NSUN5, DLL3, RP4-800M22.1, SPDEF, SFN, SERPINA6, DMKN, GSS, CFAP144, MT1XP1, WDR62, XK, CFAP73, MT2A, NMU, IFNLR1, UBE2C, SLCO4A1, NRG2, TOMM40, SUV39H1, RHOV, PLEKHG4B,
ADM5, TUBB8B, GRB7, PRKCZ, DISP3, RP1-34B20.4, AUNIP, FAM25A, SPATA33, NMD3P1, LA16C-60H5.7, CDCA5, DUSP9, CORT, KRTAP2-4, TIMM17B, ADRM1, HES6, HMGB2P1, CLPTM1L, EGR4, PIMREG, CDK5RAP1, PADI1, LRRC61,
ELFN1, RIPPLY2, EPHA6, TK1, BRD9, ACOT1, CIB2, ATAD3B, SNRPB, F8A1, SYNGR3, S100A6, OR2B6, B4GALNT1, PDF, SLC29A2, MAP7, PAFAH1B3, MVD, HSD11B2, F12, GALR2, DNAI1, TRIP13, ROPN1L,
PLP2, CCNE1, TMEM89, SYT8, CTNNBL1, SMIM45, TGM4, MTG2, ADORA1, AKR7A3, HSPBP1, FAM209A, TUBB8, H2AX, RRP1, SACK1B, BOP1, KRT18, ENTPD2, ACAA2, RP11-109N23.6, HMCES, ABCC6P2, SYNGR4, SSTR5,
STK32C, CTAGE8, ORC1, CFAP90, RHOF, KCNK7, WRAP53, COCH, IDH3B, ZNF602P, TIGD3, LAGE3, ATAD3A, PPFIA3, SHISA8, ACD, GLTPD2, COL26A1, TGFA, EVPL, C11orf86, DDR1, LLGL2, TTC9B, DDX19B,
FAM156B, DHDH, FOXRED1, TUBB8P7, RFC2, KLHDC4, AC254788.1, PRPF6, ATOH7, PAQR4, EEF1A2, KAAG1, AC016292.3, MISP, KLF14, HESX1, WWC1, ECI1, MST1R, PCNA, RRP9, CTD-2124B8.2, TTC23L, GJB7, CDC20
